Organism: Mus musculus
Source: miEAA, miRWalk GO mature

microRNAs (4):
- mmu-miR-30e-5p
- mmu-miR-324-3p
- mmu-miR-362-5p
- mmu-miR-758-3p

microRNA set: GO0070842 aggresome assembly
